Organism: Homo sapiens
Source: Harmonizome dataset Pathway Commons Protein-Protein Interactions
Set type: interacting protein
Association: protein-protein associations from low-throughput or high-throughput protein-protein interaction data
Measurement: association by data aggregation

Genes (38):
- HNRNPU (heterogeneous nuclear ribonucleoprotein U)
- MYO5C (myosin VC)
- RPS27L (ribosomal protein S27 like)
- H3-3A (H3.3 histone A)
- ANP32B (acidic nuclear phosphoprotein 32 family member B)
- CUL3 (cullin 3)
- H3C15 (H3 clustered histone 15)
- ANP32A (acidic nuclear phosphoprotein 32 family member A)
- UBE2D2 (ubiquitin conjugating enzyme E2 D2)
- POM121 (POM121 transmembrane nucleoporin)
- NRF1 (nuclear respiratory factor 1)
- RBX1 (ring-box 1)
- USP9X (ubiquitin specific peptidase 9 X-linked)
- SPOP (speckle type BTB/POZ protein)
- H3-4 (H3.4 histone, cluster member)
- HNRNPL (heterogeneous nuclear ribonucleoprotein L)
- SLC25A3 (solute carrier family 25 member 3)
- EEF1A2 (eukaryotic translation elongation factor 1 alpha 2)
- TUBA1C (tubulin alpha 1c)
- CGGBP1 (CGG triplet repeat binding protein 1)
- TUBB (tubulin beta class I)
- UBC (ubiquitin C)
- RPS27 (ribosomal protein S27)
- EEF1A1P5 (eukaryotic translation elongation factor 1 alpha 1 pseudogene 5)
- H3-5 (H3.5 histone)
- KPNA6 (karyopherin subunit alpha 6)
- PPAN (peter pan homolog)
- SMARCC2 (SWI/SNF related BAF chromatin remodeling complex subunit C2)
- KPNB1 (karyopherin subunit beta 1)
- KPNA5 (karyopherin subunit alpha 5)
- H4C6 (H4 clustered histone 6)
- NUP153 (nucleoporin 153)
- SMARCA4 (SWI/SNF related BAF chromatin remodeling complex subunit ATPase 4)
- H3C2 (H3 clustered histone 2)
- KPNA1 (karyopherin subunit alpha 1)
- SMARCE1 (SWI/SNF related BAF chromatin remodeling complex subunit E1)
- MYO5A (myosin VA)
- EEF1A1 (eukaryotic translation elongation factor 1 alpha 1)

Gene list: KLHL7
kelch-like family member 7. This gene encodes a BTB-Kelch-related protein. The encoded protein may be involved in protein degradation. Mutations in this gene have been associated with retinitis pigmentosa 42. [provided by RefSeq, Feb 2010] (NCBI Entrez Gene Database, 55975)
Link: http://www.ncbi.nlm.nih.gov/gene/55975
